Organism: Homo sapiens
Source: Harmonizome dataset HMDB Metabolites of Enzymes
Set type: metabolite
Association: protein-metabolite associations by manual literature curation
Measurement: association by literature curation

Genes (34):
APOA1, APOA4, APOA5, APOB, APOC3, APOE, CD36, CEL, CES1, CETP, CPT1A, CPT1B, CPT2, DGAT1, DGAT2, LIPA, LIPC, LIPE, LIPF, LIPG, LPL, MGLL, MOGAT1, MOGAT2, MOGAT3,
MTTP, P4HB, PLB1, PNLIP, PNLIPRP1, PNLIPRP2, PNPLA3, PNPLA4, SLC27A1

Set: TG(20:3n6/18:3(9Z,12Z,15Z)/20:4(5Z,8Z,11Z,14Z))
Link: http://www.hmdb.ca/metabolites/HMDB53930
